Gene set: Immune thrombocytopenia
Species: Homo sapiens
Database: Enrichr library Rare Diseases AutoRIF Gene Lists
Set type: genes associated with a disease
Resource: https://amp.pharm.mssm.edu/geneshot/

Genes (114):
ABO, ADAMTS13, AGA, AIP, APC, BABAM2, BAD, BAX, BCL2L1, BCR, C3, C5, CAD, CAPS, CASP3, CCL5, CD14, CD19, CD2, CD24, CD27, CD28, CD34, CD36, CD38,
CD4, CD40, CD44, CD46, CD47, CD5, CD52, CD55, CD69, CD80, CD86, CIC, CRP, CSF3R, CTLA4, CXCR4, DNMT3B, EFS, EPO, FAS, FASLG, FCGR2A, FCGR2B, FCGR3A, FOXP3,
GAN, GATA3, GPI, HAVCR2, HLA-A, HLA-DRB1, HLA-DRB3, HP, IFNG, IL10, IL11, IL17A, IL17C, IL18, IL2, IL21, IL27, IL2RA, IL4, IL6, ITCH, ITGB3, JAK2, KIT, KY,
MAL, MIP, MPL, MSC, MYH9, NODAL, PDC, PDCD1, PF4, POLE, PTPN22, REN, RHD, RHO, RORC, RUNX1, SCT, SELP, SRC, SRI, SSB, STAT1, STAT3, SYK, TBK1,
TBX21, TF, TG, TGFB1, THBS1, THPO, TLE5, TLR2, TLR4, TNF, TNFSF13B, TPO, TTPA, VWF
